# MAB21 family (MAB21)

Organism: Homo sapiens
Source: HGNC gene groups

Members (4):
MAB21L1 MAB21L2 MAB21L3 MAB21L4

Identifier: HGNC group 1882
